GO0005111 type 2 fibroblast growth factor receptor binding
Homo sapiens, miEAA, miRWalk GO mature

microRNAs (3):
hsa-miR-335-5p, hsa-miR-20a-5p, hsa-miR-155-5p
